# (S)-2-(5-amino-1-(5-phospho-D-ribosyl)imidazole-4-carboxamido) succinate lyase (fumarate-forming) activity

Organism: Dictyostelium discoideum
Source: Gene Ontology annotations
Aspect: molecular function
Evidence codes: IEA electronic annotation

Catalysis of the reaction: (S)-2-(5-amino-1-(5-phospho-D-ribosyl)imidazole-4-carboxamido)succinate = fumarate + 5-amino-1-(5-phospho-D-ribosyl)imidazole-4-carboxamide.

Genes annotated directly (1):
- purB (adenylosuccinate lyase): enables, IEA

Identifier: GO:0070626
Parent terms: is a amidine-lyase activity
